Organism: Mus musculus
Source: singleCellBase
Tissue: Ovary

Markers, PMID 32294429 (1):
Cyp17a1

Cell type: Theca cells, Ovary
Papers: Progesterone Receptor Serves the Ovary as a Trigger of Ovulation and a Terminator of Inflammation
